multimeric ribonuclease P complex
Xenopus tropicalis, Gene Ontology annotations

A ribonuclease P complex that generally contains a single RNA molecule and several protein molecules. Examples of this complex are found in Archaeal species.

Identifier: GO:0030681
Synonyms: multimeric RNase P complex
Parent terms: is a ribonuclease P complex
Child terms with annotated genes: nucleolar ribonuclease P complex (6)
Aspect: cellular component
Evidence codes: IBA biological aspect of ancestor; IEA electronic annotation

Genes annotated directly (5):
- pop5 (POP5 homolog, ribonuclease P/MRP subunit): part of, IEA
- pop7 (POP7 homolog, ribonuclease P/MRP subunit): part of, IEA
- rpp40 (ribonuclease P/MRP 40kDa subunit): part of, IBA
- rpp38 (ribonuclease P/MRP 38kDa subunit): part of, IBA
- rpp14 (ribonuclease P/MRP 14kDa subunit): part of, IBA

Further genes annotated to more specific terms (3):
nfatc1, pop1, rpp21
